Organism: Homo sapiens
Source: Enrichr library Rare Diseases GeneRIF Gene Lists
Set type: genes associated with a disease
Resource: https://www.ncbi.nlm.nih.gov/gene/about-generif

Genes (22):
DLG1, ESR1, GALT, H19, HNF1B, HOXA10, HOXA13, LAMC1, LHX1, LRP10, MMP14, OXTR, PBX1, RBM8A, SHOX, TBX3, TBX5, TBX6, TP63, TSPY1, WNT4, WNT9B

Gene list: MURCS association
